Organism: Mus musculus
Source: Enrichr library Allen Brain Atlas
Set type: genes expressed above or below the brain average in a brain structure
Resource: http://www.brain-map.org/

Up-regulated or higher (301):
Abcb11, Abcc9, Acvr2b, Agbl3, Alas2, Ankrd1, Ankrd17, Arhgef16, Arsi, Asb7, Atad2, Atm, Atp12a, Aurkc, Bard1, Bcl2a1a, Bhmt2, Bmp2k, Bpi, Bpifa1, Bpifa2, Bpifb6, Bst1, Btnl2, Bub1b,
C10ORF128, C10ORF2, C11ORF70, C1ORF162, C1ORF52, C1qtnf6, C2ORF73, C4ORF36, C9ORF43, Cacna2d4, Capn6, Cpb2, Ca3, Casp4, Ccdc116, Ccdc57, Ccna1, Cd300ld, Cd300lf, Cdca2, Cdhr1, Ces5a, Chic2, Chmp6, Chrna10,
Chsy1, Ciao2a, Cidea, Clca2, Cngb3, Cntln, Colec10, Cpa4, Cpa5, Cpa6, Cpsf4l, Crabp1, Cradd, Crb1, Crx, Cytip, Dclre1c, Dcx, Cr2, Depdc1b, Dhrs9, Dll1, Dmrt1, Dmrta1, Dnajc5g,
Dnhd1, Dock8, Dpep2, Dpp4, Drd3, Dtymk, Efna4, Ehf, Ell3, Emp1, Entpd8, Eomes, Fabp4, Fbxl7, Fgf16, Fgf4, Fgfrl1, Figla, Fstl5, Fzd10, Gabrr1, Gal3st2, Gata1, Gatc, Gdf15,
Gen1, Gfer, Gltpd2, Gna14, Gng4, Gngt1, Gnrh1, Golga4, Gp6, Gpr35, Gprc5a, Gramd2a, Gucy2f, Hcrtr2, Hepacam2, Hnf1a, Hnrnpr, Htr7, Ift140, Il1a, Il1rl2, Il1rn, Il20rb, Il36b, Il6,
Inhba, INS, Ints2, Ints3, Ipo13, Itga1, Itln1, Izumo1r, Kank3, Kbtbd12, Kctd19, Kdelr2, Kif18b, Kif26a, Kiss1, Klhl31, Klk9, Krt6b, Lama3, Larp7, Lcn2, Lcn6, Ldhc, Lgr6, Lipt1,
Llph, Lmln, LOC102723899, Lpar6, Lrfn3, Lrp5, Lrr1, Lyg2, Lypd5, Magohb, Mall, Marveld2, Mctp1, Mdh1b, Mfsd2b, Ms4a13, Mtap, Myo1g, Myocd, Ncapg2, Neu4, Nhlh1, Nlrc5, Nmb, Noto,
Npc1l1, Nphp1, Nr5a1, Nrk, Nubpl, Or10a2, OR1I1, Or2v2, Or52b2, OR7A17, Otoa, Otos, Otx1, Paox, Pbk, Pcdha3, Pcdhb5, Pdia2, Pebp4, Pgap1, Pglyrp3, Phf6, Pi4k2b, Pla2g4c, Plin1,
Pnma5, Pnmt, Polr1h, Pot1a, Ppfibp1, Prdm1, Prim1, Prokr2, Prps1l1, Prpsap1, Prr16, Prrx1, Prss37, Psapl1, Pstpip1, Ptger2, Ptprh, Pus3, Pusl1, Qrich2, Rac2, Rad51c, Rapsn, Rasa2, Rorc,
Rps27l, S100g, Samd3, Scaf11, Senp8, Serpinb13, Spic, Sfrp4, Shc4, Siglec1, Slc12a1, Slc13a2, Slc16a3, Slc16a5, Slc16a8, Slc22a14, Slc6a19, Slco4c1, Slmap, Smarca4, Smyd1, Snai3, Snapc2, Snapc5, Sntg2,
Sox9, Sp8, Spag11b, Spata22, Spns3, Srd5a1, Stard6, Syce3, Tada2a, Tbc1d21, Tcf15, Tff3, Tfpi2, Tgm6, Tlr1, Tlr2, Tm7sf3, Tmc2, Tmem179b, Tmem181a, Tmem52, Tmem54, Tmprss15, Tnf, Tnnt2,
Tpmt, Trim40, Trip13, Trpm1, Txndc17, Ugt2a1, Ugt3a1, Upf3b, Uxt, Vipr2, Vsig2, Vwa2, Ybey, Ydjc, Zbtb41, Zfp488, Zfp511, Zfp74, Zfp82, Zfyve21, Zkscan5, ZNF205, ZNF274, ZNF558, ZNF595,
Zp3

Down-regulated or lower (300):
Ankrd24 Atl3 Plin5 Tnfsf14 Sdhd Lrpprc Otx2 Syce2 Megf9 Rprd2 Zfp521 Pip5kl1 Hspd1 ZNF665 Zfp423 Cox7a2l Map3k8 C7ORF43 Cox6b1 Acox1 Fgf9 Eci1 Mtch1 Gdi2 E2f3
Ttc19 Isyna1 Resp18 Nenf Psma6 Arl6ip4 Tcf25 Sh2d5 Acot13 Dbndd2 Pdcd2 Gas6 Mpp1 Dhrs13 Xrra1 Rpl24 Rhoj Spock1 Smyd2 Lmtk3 Carmil3 Snap47 Ric8a Etfa Frmd4a
St8sia3 Dync1li2 Ssr1 Rps6 Mtss2 Specc1 Stmn4 Ccdc92 Tpt1 Slbp Caskin1 Kcnj16 Umps RPS4Y1 Ssbp3 Anapc4 Exosc4 Skp1 Armc9 Ndufa6 Ralgapb Rpl4 Plcb4 Inpp5f Iqsec1
Paip2 Eef1e1 Hdlbp Nsg1 Zfp593 Nectin2 Tymp Hes7 Rps8 Cept1 Dync2li1 Sec61g Onecut1 fh Tm4sf20 Kank4 Fam20b Phax Stard10 Naca Flnb ZNF358 Glrx5 Dop1b Ccdc136
BOD1L1 C4ORF33 Rpl6 Spryd3 Ankrd13d Ltbp3 Yif1a Cotl1 Igfals Ccdc28a Gnpat Dgkq Ndufb5 Fgf13 Wbp2 Rps27a Chchd2 Eef2 Btd Rnf112 Ptprs Tmx2 G6pc3 Slc1a6 Slc6a15
Nop56 Lamtor2 Rps23 Slc9a6 Yju2 Mpi Sucla2 Tbc1d7 Atg16l2 C17ORF53 Mark4 Kidins220 Atp8a2 ZNF91 C16ORF70 Mafk Prss58 Akr7a5 Adam23 Rps24 Rpl26 Trappc4 Pitx1 Rchy1 Orc3
Suclg1 Slc27a2 Ctps1 Pink1 Ldlr Whrn Pcbp4 Pttg1 Spag9 Rec8 Rps16 Eif2ak2 Agrn Klhl22 Hsd17b11 Tomm34 Rps28 Kcnab1 Dnajc18 Tbcb Rela Tafa5 Rusc2 Rcan3 Ccndbp1
Nucb1 Atp6v0e2 Dym Gng3 Tsku Ran Adgrl2 Me1 Acp1 Auh Atp6v1c1 Stk11 Rap1gap Ola1 Parn Rcn2 Kif22 Phb1 Rpl37a Ppfibp2 Slc39a7 Tulp1 Fzr1 Atmin Rpp40
Clic6 Tbcd Fam149a Mitd1 Rbms3 Pdcl3 Nek4 Plekhb2 Dus4l Acsl1 Pfdn4 Klhdc10 Dgcr2 Phlda1 C11ORF74 Lrfn5 Rpl8 Psmc2 A1bg Uchl5 Secisbp2 Arl4c Wnt9a Usp33 Nmnat2
Fam120b Enpp5 Fem1b H2az1 Nrbp1 Gpr108 Hdac8 Hyou1 Naxe Akr1e1 Miga1 Dip2a Atp13a2 Atp9b FAM127C Pnpla6 Hspb7 Higd1b Sncg Alg2 Itm2b Atg4b Znrf4 Ndufs8 Chat
Sst Tppp3 Dynlrb1 Hmx3 Ap3m1 Msto1 Nr1d1 Sntn Mdh2 Glra2 Rnf115 Prkra C4ORF50 Eml2 Atp6v1f Tsc22d4 Gsk3b Six3 Atp5mc3 Klf7 Hdhd2 Galr1 Morc3 Fbln1 Prpf38b
Dennd2c Ptpn11 Ampd2 Ccdc47 Pisd Tmbim1 St8sia4 Leprotl1 Map4k2 Chid1 Sdk1 Ephb6 Trabd Cyp26b1 Nus1 Cacna2d3 Lypd6b Aifm2 Snx31 Ptchd3 Tm2d3 Rplp0 Bcap31 Stk35 Ckb

Set: Anterior olfactory nucleus, external part
